GO term: ammonium excretion
Species: Bos taurus
Database: Gene Ontology annotations
Description: The elimination of ammonium ions from an excretory cell.
Identifier: GO:0140734
Parent terms: is a excretion
Aspect: biological process
Evidence codes: IEA electronic annotation

Genes annotated directly (1):
- RHCG (Rh family C glycoprotein): involved in, IEA
